Organism: Homo sapiens
Source: miEAA, GO Annotations indirect mature

microRNAs (64):
hsa-let-7e-5p, hsa-miR-1226-5p, hsa-miR-1237-5p, hsa-miR-1262, hsa-miR-1304-5p, hsa-miR-147a, hsa-miR-152-3p, hsa-miR-218-5p, hsa-miR-3126-5p, hsa-miR-3160-3p, hsa-miR-3185, hsa-miR-329-3p, hsa-miR-335-5p, hsa-miR-362-3p, hsa-miR-3658, hsa-miR-4283, hsa-miR-4300, hsa-miR-4445-5p, hsa-miR-4487, hsa-miR-4488, hsa-miR-4510, hsa-miR-4633-3p, hsa-miR-4688, hsa-miR-4697-5p, hsa-miR-4701-3p,
hsa-miR-4731-5p, hsa-miR-4732-3p, hsa-miR-486-3p, hsa-miR-5010-3p, hsa-miR-513a-5p, hsa-miR-548v, hsa-miR-558, hsa-miR-5589-3p, hsa-miR-5591-5p, hsa-miR-5683, hsa-miR-5692a, hsa-miR-574-5p, hsa-miR-592, hsa-miR-597-5p, hsa-miR-6127, hsa-miR-6129, hsa-miR-6130, hsa-miR-6133, hsa-miR-615-3p, hsa-miR-637, hsa-miR-6500-5p, hsa-miR-6721-5p, hsa-miR-6726-5p, hsa-miR-6734-5p, hsa-miR-6736-5p,
hsa-miR-6743-5p, hsa-miR-6758-5p, hsa-miR-6767-3p, hsa-miR-6818-5p, hsa-miR-6834-5p, hsa-miR-6846-5p, hsa-miR-6848-5p, hsa-miR-6856-5p, hsa-miR-6867-5p, hsa-miR-6875-5p, hsa-miR-7856-5p, hsa-miR-8068, hsa-miR-8485, hsa-miR-920

microRNA set: heparan sulfate 6-O-sulfotransferase activity (GO:0017095)
